Gene list: Osteoarthrosis, localized, not specified whether primary or secondary
Species: Homo sapiens
Database: Enrichr library DisGeNET
Set type: genes associated with a disease
Resource: https://www.disgenet.org

Genes (25):
ACAN, ADAMTS5, AGER, BMP7, BMPR1A, CAV1, CDKN2A, COL11A1, COL2A1, COL9A1, ENPP1, ERG, ERRFI1, GDF5, IGF1, IHH, IL1B, MATN3, MMP13, NAPEPLD, PECAM1, SERPINA1, SMAD3, TNFRSF10A, TNFSF10
